B cell receptor complex (GO:0019815)
Homo sapiens, miEAA, GO Annotations indirect mature

microRNAs (1):
hsa-miR-335-5p
